# JNK-IN-7

Organism: Homo sapiens
Source: Probes & Drugs

Targets (4):
- IRAK1 (interleukin 1 receptor associated kinase 1): biochemical pActivity 7.85
- MAPK10 (mitogen-activated protein kinase 10): biochemical pActivity 9.12; cellular pActivity 6.75
- MAPK8 (mitogen-activated protein kinase 8): biochemical pActivity 8.81
- MAPK9 (mitogen-activated protein kinase 9): biochemical pActivity 8.7
